Compound: COLUMBIANETIN
Species: Homo sapiens
Database: Probes & Drugs

Targets (5):
- ALDH1A1 (aldehyde dehydrogenase 1 family member A1): biochemical pActivity 4.5
- AMPC: biochemical pActivity 4.35
- GAA (alpha glucosidase): biochemical pActivity 4.45
- HPGD (15-hydroxyprostaglandin dehydrogenase): biochemical pActivity 5.45
- KDM4E (lysine demethylase 4E): biochemical pActivity 4.5
